Organism: Mus musculus
Source: Alliance of Genome Resources curated wild-type expression
Aspect: anatomical structure
Further genes annotated only to more specific terms: 371

Genes expressed here (436):
- Borcs6: (TS06, knock-in reporter) PMID:35726782; (TS04, knock-in reporter) PMID:35726782
- Akt1: (TS08, immunohistochemistry) PMID:29911998
- Nlrp5: (TS04, immunohistochemistry) PMID:18804437
- Cdk11b: (TS04, knock-in reporter) PMID:26142281
- Sos1: (TS05, immunohistochemistry) PMID:15305288
- Inhbb: (TS04, immunohistochemistry) PMID:8133077
- Pcdh12: (TS15, RNA in situ) PMID:21118999; (TS17, RNA in situ) PMID:21118999
- Tfap2a: (TS11, RNA in situ) PMID:1989904; (TS05, knock-in reporter) PMID:16672719; 2 more
- Id2: (TS04, immunohistochemistry) PMID:20412781
- Il6st: (TS04, RNA in situ) PMID:8843390
- Clcn1: (TS04, RT-PCR) PMID:23115349
- Mapk14: (TS15, immunohistochemistry) PMID:10973481
- Ly6e: (TS23, RNA in situ) PMID:23830620
- Setd1b (SET domain containing 1B): (TS04, immunohistochemistry) PMID:24550110
- Gtf2e2 (general transcription factor II E, polypeptide 2 (beta subunit)): (TS05, RNA in situ) PMID:16325481
- Pias2: (TS05, RNA in situ) PMID:16325481
- Dppa2 (developmental pluripotency associated 2): (TS06, immunohistochemistry) PMID:16990585
- Ace2: (TS22, RT-PCR) PMID:27917469; (TS26, immunohistochemistry) PMID:25249154; 3 more
- E2f5: (TS05, RNA in situ) PMID:16325481
- Gcm1: (TS11, RNA in situ) PMID:18448564
- Nf2 (neurofibromin 2): (TS14, immunohistochemistry) PMID:8930405
- Akap8: (TS05, RNA in situ) PMID:16325481
- Slc6a4: (TS04, immunohistochemistry) PMID:15858217
- Fgfr1 (fibroblast growth factor receptor 1): (TS06, knock-in reporter) PMID:30552867; (TS07, knock-in reporter) PMID:30552867
- Setd1a: (TS04, immunohistochemistry) PMID:24550110; (TS04, immunohistochemistry) PMID:26785054
- Cd2ap: (TS06, knock-in reporter) PMID:26142281
- Ppm1b: (TS05, immunohistochemistry) PMID:17499977
- Dnmt3a: (TS15, RT-PCR) PMID:23825703
- Zfr: (TS05, knock-in reporter) PMID:11283266
- Emp2: (TS08, immunohistochemistry) PMID:16487956
- Rtel1: (TS15, RNA in situ) PMID:20858271
- Zfp868: (TS04, knock-in reporter) PMID:26142281
- Sparc: (TS19, immunohistochemistry) PMID:40544540; (TS13, RNA in situ) PMID:2440898; 1 more
- Melk: (TS04, immunohistochemistry) PMID:10417823
- Otx2: (TS05, immunohistochemistry) PMID:27292645; (TS06, immunohistochemistry) PMID:27292645; 1 more
- Gh: (TS04, immunohistochemistry) PMID:9144201
- Zbtb8a: (TS05, RNA in situ) PMID:16325481
- Ube2d3: (TS05, RNA in situ) PMID:16325481
- Ooep: (TS04, immunohistochemistry) PMID:18804437
- Pcp4: (TS15, RNA in situ) PMID:12609609; (TS13, RNA in situ) PMID:12609609; 1 more
- Bmp2: (TS05, immunohistochemistry) PMID:33614644
- Pecam1: (TS26, RT-PCR) PMID:39056292; (TS13, immunohistochemistry) PMID:37509073
- Kat7: (TS05, RNA in situ) PMID:16325481
- Platr4: (TS04, RNA in situ) PMID:36347239
- Notch2: (TS20, RNA in situ) PMID:23665443; (TS17, RNA in situ) PMID:23665443; 2 more
- Pcbp2: (TS12, RNA in situ) PMID:12951055
- Krt18: (TS26, immunohistochemistry) PMID:28708243; (TS05, immunohistochemistry) PMID:19073166
- Hspg2: (TS05, immunohistochemistry) PMID:9142982; (TS05, RNA in situ) PMID:9142982
- Dnajc21 (DnaJ heat shock protein family (Hsp40) member C21): (TS05, RNA in situ) PMID:16325481
- Shc1: (TS04, immunohistochemistry) PMID:27385725
- Mme: (TS22, western) PMID:27917469; (TS26, western) PMID:27917469; 2 more
- L3mbtl2: (TS04, immunohistochemistry) PMID:27081692
- Esx1: (TS11, RNA in situ) PMID:18448564
- Myc: (TS11, RNA in situ) PMID:9519870
- Kank2: (TS05, RNA in situ) PMID:16325481
- Hoxc9: (TS19, RNA in situ) PMID:10903530; (TS11, RNA in situ) PMID:10903530; 1 more
- Rbfox2: (TS06, knock-in reporter) PMID:26142281
- Kcnn3: (TS04, immunohistochemistry) PMID:22416006
- Prmt5: (TS04, immunohistochemistry) PMID:21159818; (TS06, immunohistochemistry) PMID:21159818
- Atp1b1: (TS15, RNA in situ); (TS13, RNA in situ)
- Dll3 (delta like canonical Notch ligand 3): (TS20, RNA in situ) PMID:23665443
- Agtr1a: (TS22, western) PMID:27917469; (TS26, western) PMID:27917469; 2 more
- Polr2i: (TS05, RNA in situ) PMID:16325481
- Lin28a: (TS11, immunohistochemistry) PMID:14643679; (TS05, immunohistochemistry) PMID:23172912
- Notch1: (TS11, RNA in situ) PMID:23665443; (TS20, RNA in situ) PMID:23665443
- Acvr1b (activin A receptor, type 1B): (TS07, RNA in situ) PMID:9512518
- Mir106a: (TS05, RNA in situ) PMID:19073166
- Slc38a1: (TS04, immunohistochemistry) PMID:27373508; (TS05, immunohistochemistry) PMID:27373508
- Gpx2 (glutathione peroxidase 2): (TS13, RNA in situ) PMID:21323725; (TS11, RNA in situ) PMID:21323725
- Wt1: (TS05, immunohistochemistry) PMID:14678822
- Rbm38 (RNA binding motif protein 38): (TS11, RNA in situ) PMID:35476669; (TS09, RNA in situ) PMID:35476669; 1 more
- Cbfa2t2 (CBFA2/RUNX1 translocation partner 2): (TS05, RNA in situ) PMID:16325481
- Csf1r: (TS13, RNA in situ) PMID:7669676
- Fgl2: (TS11, immunohistochemistry) PMID:14742694
- Dnmt3l (DNA methyltransferase 3-like): (TS04, immunohistochemistry) PMID:23293288; (TS15, RT-PCR) PMID:18544626; 1 more
- Alg3: (TS13, RNA in situ)
- Mapk3: (TS05, immunohistochemistry) PMID:15305288; (TS07, immunohistochemistry) PMID:24120664; 3 more
- Efna3: (TS06, immunohistochemistry) PMID:17039519; (TS07, immunohistochemistry) PMID:17039519
- Pafah1b1: (TS05, immunohistochemistry) PMID:12950100
- Sox15: (TS05, RNA in situ) PMID:16325481
- Gata3: (TS04, immunohistochemistry) PMID:20412781; (TS04, immunohistochemistry) PMID:20081188; 5 more
- Fgfr3: (TS06, RNA in situ) PMID:9771645; (TS04, RNA in situ) PMID:9771645
- Slc16a3: (TS20, immunohistochemistry) PMID:39363116
- Mbnl2: (TS11, RNA in situ) PMID:35476669; (TS10, RNA in situ) PMID:35476669; 1 more
- Dll4 (delta like canonical Notch ligand 4): (TS20, RNA in situ) PMID:23665443; (TS15, RNA in situ) PMID:23665443; 2 more
- Src: (TS04, immunohistochemistry) PMID:21901128
- Ptpn12 (protein tyrosine phosphatase, non-receptor type 12): (TS12, RNA in situ) PMID:17070019
- L3mbtl1: (TS04, immunohistochemistry) PMID:27081692
- Dcaf13: (TS06, immunohistochemistry) PMID:30111536
- Slc2a3: (TS04, immunohistochemistry) PMID:9108057
- Prkcz: (TS04, immunohistochemistry) PMID:18067887; (TS04, immunohistochemistry) PMID:34588579
- Wnt10b: (TS04, RNA in situ) PMID:15880404
- T (brachyury, T-box transcription factor T): (TS05, RNA in situ) PMID:16325481; (TS15, RT-PCR) PMID:23825703
- Sox2: (TS11, RNA in situ) PMID:11566864; (TS04, immunohistochemistry) PMID:12514105; 3 more
- Plau: (TS10, RNA in situ) PMID:8179996; (TS07, RNA in situ) PMID:8798151; 2 more
- Nanog: (TS04, immunohistochemistry) PMID:18725515
- Phlda2: (TS17, RT-PCR) PMID:17245608
- Fn1: (TS06, immunohistochemistry) PMID:376373; (TS12, immunohistochemistry) PMID:376373; 4 more
- Slc2a1: (TS04, immunohistochemistry) PMID:9108057
- Tmem50b: (TS06, RT-PCR) PMID:26142281; (TS06, knock-in reporter) PMID:26142281; 1 more
- Dppa5a: (TS05, RNA in situ) PMID:16872451; (TS06, immunohistochemistry) PMID:16166252; 1 more
- Supv3l1: (TS05, knock-in reporter) PMID:19937380
- Rex2: (TS06, RT-PCR) PMID:26142281
- Traf7 (TNF receptor-associated factor 7): (TS13, RNA in situ)
- Lipg: (TS11, RNA in situ) PMID:10318835
- Gmeb1: (TS05, RNA in situ) PMID:16325481
- Tjp1: (TS04, immunohistochemistry) PMID:41864601; (TS04, immunohistochemistry) PMID:27226313; 2 more
- 9430015G10Rik: (TS04, knock-in reporter) PMID:26142281
- Map2k1 (mitogen-activated protein kinase kinase 1): (TS04, immunohistochemistry) PMID:15305288; (TS05, immunohistochemistry) PMID:15305288; 1 more
- Prl3d1: (TS15, RT-PCR) PMID:23825703
- Esrrb: (TS17, RNA in situ) PMID:10021343; (TS07, immunohistochemistry) PMID:24120664
- Pcsk6: (TS09, RNA in situ) PMID:9291583; (TS09, RNA in situ) PMID:18781635
- Map2k2: (TS05, immunohistochemistry) PMID:15305288; (TS04, immunohistochemistry) PMID:15305288
- Thbd: (TS13, knock-in reporter) PMID:8681807; (TS10, northern) PMID:12195698; 2 more
- Tet2: (TS22, RNA in situ) PMID:29108636; (TS24, RNA in situ) PMID:29108636
- Krt19: (TS04, knock-in reporter) PMID:11062258
- Htr1b: (TS04, immunohistochemistry) PMID:39684667
- Zfp219: (TS05, RNA in situ) PMID:16325481
- Dsp: (TS04, immunohistochemistry) PMID:9864371; (TS04, immunohistochemistry) PMID:41864601; 3 more
- Ctnnb1: (TS09, immunohistochemistry) PMID:15496516; (TS07, immunohistochemistry) PMID:15496516
- Snai2: (TS04, immunohistochemistry) PMID:20046880
- Mbtd1: (TS05, RNA in situ) PMID:16325481
- Slc16a1: (TS20, immunohistochemistry) PMID:39363116
- Procr: (TS10, northern) PMID:12195698
- Aff1: (TS11, RNA in situ) PMID:9365243; (TS15, RNA in situ) PMID:9365243; 1 more
- Mbnl3: (TS09, RNA in situ) PMID:35476669; (TS10, RNA in situ) PMID:35476669; 1 more
- Slc18a2: (TS04, immunohistochemistry) PMID:39684667
- Kcnq1: (TS17, RT-PCR) PMID:17245608
- Il6: (TS19, RT-PCR) PMID:20980401
- Macroh2a1: (TS05, immunohistochemistry) PMID:23077180; (TS06, immunohistochemistry) PMID:23077180
- Odc1: (TS04, immunohistochemistry) PMID:11533243
- Zfp239: (TS05, RNA in situ) PMID:16325481
- Hic1: (TS26, knock-in reporter) PMID:21309068; (TS21, knock-in reporter) PMID:21309068
- Tgfbr2 (transforming growth factor, beta receptor II): (TS05, immunohistochemistry) PMID:9921650; (TS09, RNA in situ) PMID:8541216
- Ccna2: (TS04, knock-in reporter) PMID:10864467
- Ilk: (TS04, immunohistochemistry) PMID:12670870
- Stat3: (TS06, immunohistochemistry) PMID:21159818; (TS09, immunohistochemistry) PMID:21159818; 2 more
- Amotl2: (TS05, immunohistochemistry) PMID:28842668
- Tpo (thyroid peroxidase): (TS19, RT-PCR) PMID:20980401
- Polg: (TS04, knock-in reporter) PMID:26142281
- Racgap1: (TS04, knock-in reporter) PMID:11287179
- Pthlh: (TS08, RNA in situ) PMID:8840192; (TS09, RNA in situ) PMID:8840192; 2 more
- Adnp2 (ADNP homeobox 2): (TS05, RNA in situ) PMID:16325481
- Ajuba: (TS05, RNA in situ) PMID:16325481
- Itga4: (TS15, immunohistochemistry) PMID:7526952
- Itpkc (inositol 1,4,5-trisphosphate 3-kinase C): (TS04, knock-in reporter) PMID:26142281
- Hjurp (Holliday junction recognition protein): (TS04, knock-in reporter) PMID:26142281
- Tgfb1: (TS04, immunohistochemistry) PMID:1577201
- Sqstm1: (TS04, immunohistochemistry) PMID:36167966
- Ybx3: (TS05, RNA in situ) PMID:16325481
- Krt8: (TS05, RNA in situ) PMID:16325481; (TS04, immunohistochemistry) PMID:22992952; 11 more
- Bsg: (TS11, RNA in situ) PMID:9639355; (TS07, RNA in situ) PMID:9639355; 2 more
- Hras (Hras proto-oncogene, GTPase): (TS05, immunohistochemistry) PMID:15305288
- Tgfb2 (transforming growth factor, beta 2): (TS04, immunohistochemistry) PMID:1577201
- Cebpb: (TS13, immunohistochemistry) PMID:31067460
- Osm: (TS19, RT-PCR) PMID:20980401
- Pam16: (TS16, immunohistochemistry) PMID:12704206; (TS20, immunohistochemistry) PMID:12704206; 1 more
- Itgb4: (TS26, immunohistochemistry) PMID:28708243
- Fgf2: (TS05, immunohistochemistry) PMID:26378412
- Taf7: (TS05, RNA in situ) PMID:16325481
- Uhrf1: (TS15, RT-PCR) PMID:23825703
- Cr1l: (TS11, immunohistochemistry) PMID:10642554
- Ace: (TS26, immunohistochemistry) PMID:25249154
- Dlx3: (TS17, RNA in situ) PMID:17174946
- Inhba: (TS04, immunohistochemistry) PMID:8133077
- Chp1: (TS13, RNA in situ)
- Foxk2: (TS05, RNA in situ) PMID:16325481
- Syna: (TS22, RNA in situ) PMID:18448564; (TS15, RNA in situ) PMID:18448564; 1 more
- Bmi1: (TS11, RNA in situ) PMID:25922517
- Rps6ka3: (TS05, immunohistochemistry) PMID:15305288
- Mcl1: (TS05, RNA in situ) PMID:10640272
- Tinagl1: (TS05, immunohistochemistry) PMID:23021200; (TS04, immunohistochemistry) PMID:23021200
- Tssc4: (TS17, RT-PCR) PMID:17245608
- Mst1r: (TS05, RNA in situ) PMID:10225971
- Kat6a: (TS11, RNA in situ) PMID:25922517
- Mmp9: (TS13, RNA in situ) PMID:8563023; (TS15, RNA in situ) PMID:8563023
- Cd81: (TS17, RT-PCR) PMID:17245608
- Gtf2ird1: (TS06, immunohistochemistry) PMID:12971990; (TS05, immunohistochemistry) PMID:12971990
- Mitf: (TS15, RNA in situ) PMID:10381505
- Supt6: (TS04, knock-in reporter) PMID:26142281
- Tet1: (TS04, immunohistochemistry) PMID:20639862; (TS22, RNA in situ) PMID:29108636; 1 more
- Arpc1a: (TS13, RNA in situ)
- Synb: (TS15, RNA in situ) PMID:18448564; (TS13, RNA in situ) PMID:18448564
- Cdk13: (TS09, RNA in situ) PMID:24999027
- Zscan10: (TS04, immunohistochemistry) PMID:17628018
- Ezr: (TS07, immunohistochemistry) PMID:36989113
- Pcsk1n: (TS05, immunohistochemistry) PMID:16163737
- Sall4: (TS04, immunohistochemistry) PMID:16790473; (TS05, RNA in situ) PMID:16325481
- Gtf2h3: (TS05, RNA in situ) PMID:16325481
- Zfp600: (TS06, RT-PCR) PMID:26142281
- Esr1: (TS13, RNA in situ) PMID:9256346
- Zfp979: (TS04, RT-PCR) PMID:26142281; (TS04, knock-in reporter) PMID:26142281
- Mybl2: (TS05, RNA in situ) PMID:16325481
- Selenop: (TS11, RNA in situ) PMID:18956332
- Dppa3 (developmental pluripotency-associated 3): (TS05, immunohistochemistry) PMID:11900980
- Taf10: (TS04, immunohistochemistry) PMID:12773572
- Faf1: (TS04, immunohistochemistry) PMID:11731229
- Taf8: (TS04, knock-in reporter) PMID:11076765
- Tet3 (tet methylcytosine dioxygenase 3): (TS24, RNA in situ) PMID:29108636; (TS22, RNA in situ) PMID:29108636
- Prss28: (TS04, RNA in situ) PMID:11425330
- Rhox5: (TS05, immunohistochemistry) PMID:7958444; (TS11, immunohistochemistry) PMID:7958444; 1 more
- Rbbp4: (TS04, immunohistochemistry) PMID:32285100
- Atp1a3: (TS04, immunohistochemistry) PMID:10837135
- C3: (TS11, immunohistochemistry) PMID:14670299
- Fasl (Fas ligand): (TS25, immunohistochemistry) PMID:9126971
- Spp1: (TS19, immunohistochemistry) PMID:40544540
- Dkkl1: (TS11, RT-PCR) PMID:19596312
- Pold2: (TS04, immunohistochemistry) PMID:36528861
- Slc2a9: (TS04, immunohistochemistry) PMID:14657010
- S100a6: (TS26, northern) PMID:9716552; (TS15, RT-PCR) PMID:9716552; 5 more
- Tead4: (TS04, immunohistochemistry) PMID:33277378; (TS04, immunohistochemistry) PMID:18083014
- Pias4: (TS04, immunohistochemistry) PMID:17991485; (TS06, immunohistochemistry) PMID:17991485
- Syde1: (TS26, RT-PCR) PMID:27917469; (TS19, RT-PCR) PMID:27917469; 2 more
- Ccnb2: (TS04, RNA in situ) PMID:8375336
- Slc39a4: (TS05, knock-in reporter) PMID:17483098
- Ankhd1: (TS05, RNA in situ) PMID:16325481
- Nid1: (TS17, RNA in situ) PMID:8286607; (TS19, RNA in situ) PMID:8286607; 1 more
- Esrp2: (TS10, RNA in situ) PMID:35476669; (TS11, RNA in situ) PMID:35476669; 1 more
- Gpank1 (G patch domain and ankyrin repeats 1): (TS05, RNA in situ) PMID:16325481
- Exoc3l4 (exocyst complex component 3-like 4): (TS13, RNA in situ)
- Dusp9: (TS16, RNA in situ) PMID:11988087
- Vps26a: (TS04, RNA in situ) PMID:1638986
- Ren1: (TS19, western) PMID:27917469; (TS22, western) PMID:27917469; 2 more
- Sart3 (squamous cell carcinoma antigen recognized by T cells 3): (TS05, immunohistochemistry) PMID:28436127
- Wnt9a: (TS04, RNA in situ) PMID:15880404
- Hand1: (TS17, RNA in situ) PMID:10973481; (TS14, RNA in situ) PMID:18448564; 1 more
- Smad2: (TS04, immunohistochemistry) PMID:21145499
- Gpx3: (TS13, RNA in situ) PMID:21948268; (TS11, RNA in situ) PMID:21948268
- Itga6: (TS04, immunohistochemistry) PMID:8081870
- Zfp105 (zinc finger protein 105): (TS05, RNA in situ) PMID:16325481
- Erbb3: (TS04, immunohistochemistry) PMID:14697354; (TS05, immunohistochemistry) PMID:15306553; 1 more
- Klf5: (TS09, knock-in reporter) PMID:18983969; (TS05, knock-in reporter) PMID:18983969; 1 more
- Dkk1: (TS05, immunohistochemistry) PMID:18068158
- Lrp2: (TS04, immunohistochemistry) PMID:18083160
- Jag2: (TS20, RNA in situ) PMID:23665443; (TS11, RNA in situ) PMID:23665443
- Mphosph8: (TS05, RNA in situ) PMID:16325481
- Yy1: (TS05, immunohistochemistry) PMID:10490658
- Tppp3: (TS04, immunohistochemistry) PMID:29901777
- Zdbf2: (TS04, RNA in situ) PMID:24589776
- Usp7: (TS11, immunohistochemistry) PMID:19946331
- Elf5: (TS09, immunohistochemistry) PMID:26584622; (TS15, RT-PCR) PMID:23825703; 1 more
- Zc3h11a: (TS04, immunohistochemistry) PMID:37252988
- Pi4kb: (TS13, immunohistochemistry) PMID:38230579
- Rps6ka2: (TS05, immunohistochemistry) PMID:15305288
- Zfp33b: (TS05, RNA in situ) PMID:16325481
- Fgfr2: (TS05, immunohistochemistry) PMID:15305288; (TS05, immunohistochemistry) PMID:26378412; 4 more
- Ceacam1 (CEA cell adhesion molecule 1): (TS17, immunohistochemistry) PMID:8896983
- Fut4: (TS11, RNA in situ) PMID:9639355; (TS07, RNA in situ) PMID:9639355; 3 more
- Mapk7: (TS05, immunohistochemistry) PMID:15305288
- Aplf: (TS04, immunohistochemistry) PMID:33277378; (TS11, immunohistochemistry) PMID:33277378
- Wnt7b: (TS04, RNA in situ) PMID:15880404
- Fbxl3: (TS04, knock-in reporter) PMID:26142281
- Mpdz: (TS04, immunohistochemistry) PMID:29155075
- Map2k5 (mitogen-activated protein kinase kinase 5): (TS05, immunohistochemistry) PMID:15305288
- Iqgap1: (TS05, immunohistochemistry) PMID:14516655
- Pou5f1: (TS06, RT-PCR) PMID:26142281; (TS04, immunohistochemistry) PMID:17991485; 4 more
- Dnajb6: (TS13, immunohistochemistry) PMID:17409114; (TS13, knock-in reporter) PMID:17409114
- Smad3: (TS04, immunohistochemistry) PMID:21145499; (TS07, RNA in situ) PMID:10862745
- Foxg1: (TS04, immunohistochemistry) PMID:37536505
- Ccne1: (TS09, immunohistochemistry) PMID:8674108
- Patj: (TS04, immunohistochemistry) PMID:29155075
- Lif: (TS04, RNA in situ) PMID:8843390; (TS12, RNase protection) PMID:7689430; 1 more
- Adipoq: (TS07, immunohistochemistry) PMID:18330590
- Ctnna1: (TS04, knock-in reporter) PMID:26142281; (TS06, knock-in reporter) PMID:26142281; 1 more
- Zfp978: (TS06, RT-PCR) PMID:26142281
- Aqp3: (TS04, immunohistochemistry) PMID:12679107
- Ccnd3: (TS10, RNA in situ) PMID:9603423
- Cers6: (TS06, knock-in reporter) PMID:26142281
- Slc38a2: (TS04, immunohistochemistry) PMID:27373508; (TS05, immunohistochemistry) PMID:27373508
- Mir17: (TS05, RNA in situ) PMID:19073166
- Gba1: (TS07, RNA in situ) PMID:11749048
- Igf2r: (TS04, immunohistochemistry) PMID:12729502; (TS04, knock-in reporter) PMID:9076684
- Pdgfra: (TS04, RNA in situ) PMID:1292572
- Ddx1: (TS04, immunohistochemistry) PMID:35778392
- Gata6: (TS04, immunohistochemistry) PMID:18725515
- Kdm5b: (TS05, RNA in situ) PMID:16325481
- Tfdp1: (TS13, RNA in situ) PMID:9000141
- Aqp8: (TS04, immunohistochemistry) PMID:12679107
- Foxm1: (TS04, immunohistochemistry) PMID:38338955
- Ddah1: (TS09, immunohistochemistry) PMID:19757398
- Slc9a3: (TS04, immunohistochemistry) PMID:9590530
- Cd34: (TS26, immunohistochemistry) PMID:39056292; (TS26, RT-PCR) PMID:39056292
- Vegfa: (TS13, immunohistochemistry) PMID:37509073
- Rps6ka1: (TS05, immunohistochemistry) PMID:15305288
- Erbb2: (TS05, immunohistochemistry) PMID:15306553
- Ovol2: (TS20, RNA in situ) PMID:39363116
- Cxadr: (TS04, immunohistochemistry) PMID:27226313
- Pias3: (TS06, immunohistochemistry) PMID:17991485
- Mir20a: (TS05, RNA in situ) PMID:19073166
- Kmt2c: (TS05, RNA in situ) PMID:16325481
- Atp1a1: (TS04, immunohistochemistry) PMID:15147760
- Got2 (glutamatic-oxaloacetic transaminase 2, mitochondrial): (TS13, RNA in situ)
- Cebpa: (TS04, immunohistochemistry) PMID:20412781
- Kitl: (TS19, RT-PCR) PMID:20980401
- Noa1: (TS15, RNA in situ) PMID:21118999
- Cdkn1c (cyclin dependent kinase inhibitor 1C): (TS22, immunohistochemistry) PMID:19228596; (TS17, RT-PCR) PMID:17245608
- Grn: (TS05, immunohistochemistry) PMID:10625564
- Etv5: (TS05, RNA in situ) PMID:16325481
- Nr0b1: (TS05, immunohistochemistry) PMID:14678822
- Rhox6: (TS15, RT-PCR) PMID:23825703
- Serpine1: (TS15, RNA in situ) PMID:8798151
- Tpbpa: (TS24, knock-in reporter) PMID:41355474; (TS21, RNA in situ) PMID:10922068; 5 more
- Npm1: (TS05, immunohistochemistry) PMID:23172912
- Kcnq1ot1: (TS17, RT-PCR) PMID:17245608
- Rbm15 (RNA binding motif protein 15): (TS15, RNA in situ) PMID:18981216
- Erbb4: (TS05, immunohistochemistry) PMID:10101133
- Nr5a2: (TS05, immunohistochemistry) PMID:15831456; (TS05, RNA in situ) PMID:16325481
- Lamb1: (TS15, RNA in situ) PMID:8286607; (TS17, RNA in situ) PMID:8286607; 1 more
- Rlim: (TS08, immunohistochemistry) PMID:38113263; (TS07, immunohistochemistry) PMID:38113263; 1 more
- Kdr: (TS13, RNA in situ) PMID:7681362; (TS11, RNA in situ) PMID:8573716; 1 more
- Ptpra: (TS11, RNA in situ) PMID:8887319; (TS08, immunohistochemistry) PMID:8887319; 2 more
- Acvr2b: (TS05, RNA in situ) PMID:7748787
- Zfp42: (TS06, immunohistochemistry) PMID:38113263; (TS08, immunohistochemistry) PMID:38113263; 4 more
- Gata2: (TS20, RNA in situ) PMID:7720565; (TS05, immunohistochemistry) PMID:28232602; 5 more
- Hif1a: (TS05, immunohistochemistry) PMID:27148974
- Ddah2: (TS09, immunohistochemistry) PMID:19757398
- Kremen1: (TS05, immunohistochemistry) PMID:18068158
- Nacc1: (TS04, immunohistochemistry) PMID:28548937
- Slc19a1: (TS16, RNA in situ) PMID:12887734
- Rbms1: (TS09, RNA in situ) PMID:35476669; (TS10, RNA in situ) PMID:35476669; 1 more
- Nr6a1: (TS05, RNA in situ) PMID:16325481
- 1600012P17Rik: (TS24, RNA in situ) PMID:35486179
- Runx1: (TS11, knock-in reporter) PMID:17377529
- Rab13: (TS05, immunohistochemistry) PMID:11025210; (TS04, immunohistochemistry) PMID:11025210
- Eomes: (TS04, knock-in reporter) PMID:10716450; (TS06, immunohistochemistry) PMID:15880683; 6 more
- Notch4: (TS20, RNA in situ) PMID:23665443
- Jade1: (TS11, knock-in reporter) PMID:14612400; (TS09, knock-in reporter) PMID:14612400
- Lamc1: (TS17, RNA in situ) PMID:8286607; (TS05, immunohistochemistry) PMID:9885251; 1 more
- Egfl7: (TS04, immunohistochemistry) PMID:24751645
- Sgpl1 (sphingosine phosphate lyase 1): (TS12, immunohistochemistry) PMID:23041657
- Hmgcll1 (3-hydroxymethyl-3-methylglutaryl-Coenzyme A lyase-like 1): (TS04, knock-in reporter) PMID:26142281
- Csf2: (TS19, RT-PCR) PMID:20980401
- Pdgfa: (TS04, RNA in situ) PMID:1292572
- Adrb2: (TS05, immunohistochemistry) PMID:15791602
- Pgm1: (TS13, RNA in situ)
- Tcea3: (TS05, RNA in situ) PMID:16325481
- Nup85 (nucleoporin 85): (TS04, knock-in reporter) PMID:26142281
- Efna1: (TS07, immunohistochemistry) PMID:17039519; (TS06, immunohistochemistry) PMID:17039519
- Gsta4: (TS05, RNA in situ) PMID:16325481
- Rtcb (RNA 2',3'-cyclic phosphate and 5'-OH ligase): (TS04, immunohistochemistry) PMID:20510672
- Zfp445 (zinc finger protein 445): (TS05, RNA in situ) PMID:16325481
- Raf1: (TS05, immunohistochemistry) PMID:15305288; (TS04, immunohistochemistry) PMID:15305288
- Nufip1: (TS05, RNA in situ) PMID:16325481
- Cfap20: (TS05, RNA in situ) PMID:16325481
- Plekhg3: (TS04, knock-in reporter) PMID:26142281
- Actb (actin, beta): (TS05, RNA in situ) PMID:16325481; (TS04, immunohistochemistry) PMID:21778137
- Atp1b2: (TS04, immunohistochemistry) PMID:10837135
- Kazn: (TS05, immunohistochemistry) PMID:16086310
- Dmwd: (TS15, RNA in situ) PMID:7633444
- Crim1: (TS13, knock-in reporter) PMID:17106887
- Plcb1: (TS06, immunohistochemistry) PMID:23295235
- Ahnak: (TS11, immunohistochemistry) PMID:14516657; (TS15, immunohistochemistry) PMID:14516657
- Htr7: (TS04, immunohistochemistry) PMID:39684667
- Notch3: (TS11, RNA in situ) PMID:23665443; (TS20, RNA in situ) PMID:23665443
- Mir93: (TS05, RNA in situ) PMID:19073166
- Osbpl5: (TS17, RT-PCR) PMID:17245608
- Ahctf1: (TS09, RNA in situ) PMID:15507119; (TS07, RNA in situ) PMID:15507119; 1 more
- Krt7: (TS21, immunohistochemistry) PMID:37148985; (TS25, immunohistochemistry) PMID:37148985
- H19: (TS11, RNA in situ) PMID:10500095; (TS08, RNA in situ) PMID:16790473; 1 more
- Ascl2: (TS13, RNA in situ) PMID:7773285; (TS11, RNA in situ) PMID:9622625; 7 more
- Dnajc2: (TS05, immunohistochemistry) PMID:31230751
- Cripto: (TS04, RNA in situ) PMID:7881126
- Tnf: (TS13, RNA in situ) PMID:21153132; (TS09, RNA in situ) PMID:21153132; 4 more
- Runx1t1: (TS05, RNA in situ) PMID:16325481
- Mapk1: (TS05, immunohistochemistry) PMID:15305288; (TS11, immunohistochemistry) PMID:12925581; 3 more
- Tfap2c: (TS04, immunohistochemistry) PMID:20404091; (TS05, RNA in situ) PMID:16672719; 4 more
- Bmp8b: (TS09, RNA in situ) PMID:10894154
- Yap1: (TS04, immunohistochemistry) PMID:26985001; (TS04, immunohistochemistry) PMID:21145499; 1 more
- Gtf2i: (TS05, RNA in situ) PMID:16325481; (TS05, immunohistochemistry) PMID:14678824; 1 more
- Tgs1: (TS04, immunohistochemistry) PMID:22982455
- Hnrnpl: (TS21, immunohistochemistry) PMID:37148985; (TS04, immunohistochemistry) PMID:37148985
- Tle6: (TS04, immunohistochemistry) PMID:18804437
- Stt3b: (TS13, RNA in situ)
- Tpbg: (TS06, immunohistochemistry) PMID:15977177; (TS05, immunohistochemistry) PMID:15977177
- Cops8: (TS05, immunohistochemistry) PMID:14636993
- Foxh1: (TS04, immunohistochemistry) PMID:27432806
- Zfp553: (TS05, RNA in situ) PMID:16325481
- Sarnp: (TS04, knock-in reporter) PMID:26142281
- Clcn3: (TS04, RT-PCR) PMID:23115349; (TS04, immunohistochemistry) PMID:23115349
- Ssb: (TS05, immunohistochemistry) PMID:16449655
- Smarca4 (SWI/SNF related, matrix associated, actin dependent regulator of chromatin, subfamily a, member 4): (TS05, RNA in situ) PMID:16325481
- Pcsk1: (TS05, immunohistochemistry) PMID:16163737
- Rprd2: (TS13, RNA in situ); (TS04, knock-in reporter) PMID:26142281
- Eed: (TS05, immunohistochemistry) PMID:16680199
- Yes1: (TS04, immunohistochemistry) PMID:21901128
- Tgds (TDP-glucose 4,6-dehydratase): (TS13, RNA in situ)
- Ret: (TS11, RNA in situ) PMID:8306871
- Cxcl14: (TS05, immunohistochemistry) PMID:19626669
- Atp1b3 (ATPase, Na+/K+ transporting, beta 3 polypeptide): (TS04, immunohistochemistry) PMID:10837135
- Lep: (TS04, immunohistochemistry) PMID:9464852
- Flt3l: (TS19, RT-PCR) PMID:20980401
- Tm9sf2: (TS13, RNA in situ)
- Pdcd11: (TS04, knock-in reporter) PMID:26142281
- Marveld1: (TS26, immunohistochemistry) PMID:28708243
- Tcf7: (TS11, RNA in situ) PMID:8223271
- Elf3: (TS05, RNA in situ) PMID:16325481
- Rai14: (TS05, RNA in situ) PMID:16325481
- Cdh1: (TS07, immunohistochemistry) PMID:9864371; (TS07, immunohistochemistry) PMID:17011554; 9 more
- Itga7: (TS05, immunohistochemistry) PMID:15788452; (TS08, immunohistochemistry) PMID:17287250
- Slc9a1: (TS04, immunohistochemistry) PMID:9590530
- Dnmt1 (DNA methyltransferase 1): (TS15, RT-PCR) PMID:23825703
- Hspa9: (TS04, immunohistochemistry) PMID:7577442
- Xist: (TS11, RNA in situ) PMID:26511926; (TS09, RNA in situ) PMID:26511926; 2 more
- Wnt3a: (TS04, RNA in situ) PMID:15880404
- Frs2: (TS05, immunohistochemistry) PMID:15305288
- Cyp51: (TS05, immunohistochemistry) PMID:19007561
- Patz1: (TS05, RNA in situ) PMID:16325481
- Htr1d: (TS04, immunohistochemistry) PMID:39684667
- Sox13: (TS05, RNA in situ) PMID:16325481
- Tex19.1: (TS04, immunohistochemistry) PMID:18096721
- Ccnb1: (TS04, RNA in situ) PMID:8375336
- Gcnt2: (TS12, immunohistochemistry) PMID:1964408
- Ilf2: (TS05, RNA in situ) PMID:16325481
- Dnmt3b: (TS15, RT-PCR) PMID:23825703; (TS04, immunohistochemistry) PMID:18814855
- Dek: (TS05, RNA in situ) PMID:16325481
- Prl2a1: (TS21, RNA in situ) PMID:10922068
- Senp2: (TS04, knock-in reporter) PMID:26142281
- Fxyd2 (FXYD domain-containing ion transport regulator 2): (TS04, immunohistochemistry) PMID:9396759
- Esrra: (TS13, RNA in situ) PMID:9256346
- Vav1: (TS11, immunohistochemistry) PMID:7828581; (TS09, immunohistochemistry) PMID:7828581
- Syde2: (TS22, RT-PCR) PMID:27917469; (TS19, western) PMID:27917469; 4 more
- Spint2: (TS17, knock-in reporter) PMID:19592578; (TS12, knock-in reporter) PMID:19592578
- Zfp980 (zinc finger protein 980): (TS06, RT-PCR) PMID:26142281
- Jag1: (TS20, RNA in situ) PMID:23665443
- Zfp296: (TS05, RNA in situ) PMID:16325481
- Mgat1: (TS10, RNA in situ) PMID:8563140
- Cdk12: (TS09, RNA in situ) PMID:24999027; (TS04, immunohistochemistry) PMID:26658019
- Htr2b: (TS04, immunohistochemistry) PMID:39684667
- Rif1: (TS06, immunohistochemistry) PMID:15042697
- Sp1: (TS05, RNA in situ) PMID:16325481
- Gjb3: (TS25, immunohistochemistry) PMID:26124079; (TS22, immunohistochemistry) PMID:19228596; 1 more
- Cdx2 (caudal type homeobox 2): (TS05, RNA in situ) PMID:35264162; (TS07, immunohistochemistry) PMID:30842444; 69 more
- Snai1: (TS05, immunohistochemistry) PMID:25092544; (TS04, immunohistochemistry) PMID:20046880
- Dll1: (TS20, RNA in situ) PMID:23665443
- Urm1: (TS13, RNA in situ)
- Fem1a (fem 1 homolog a): (TS05, RNA in situ) PMID:16325481

Structure: trophectoderm
Identifier: EMAPA:16046
Parent terms: part of extraembryonic component; part of blastocyst
Child terms with annotated genes: mural trophectoderm (81); polar trophectoderm (291); spongiotrophoblast (158); trophoblast giant cell (235); labyrinthine zone (241); junctional zone (60)
